Amegakaryocytic thrombocytopenia
Homo sapiens, Human Phenotype Ontology gene annotations

Thrombocytopenia related to lack of or severe reduction in the count of megakaryocytes.

Identifier: HP:0004859
Parent terms: is a Thrombocytopenia

Genes with this phenotype in their diseases (6):
- BRAF (B-Raf proto-oncogene, serine/threonine kinase): Noonan syndrome 1 (OMIM:163950)
- HOXA11 (homeobox A11): Radio-ulnar synostosis-amegakaryocytic thrombocytopenia syndrome (ORPHA:71289, frequent); radioulnar synostosis with amegakaryocytic thrombocytopenia 1 (OMIM:605432)
- MAP2K1 (mitogen-activated protein kinase kinase 1): Noonan syndrome 1 (OMIM:163950)
- MECOM (MDS1 and EVI1 complex locus): Radio-ulnar synostosis-amegakaryocytic thrombocytopenia syndrome (ORPHA:71289, frequent)
- MPL (MPL proto-oncogene, thrombopoietin receptor): congenital amegakaryocytic thrombocytopenia (OMIM:604498)
- PTPN11 (protein tyrosine phosphatase non-receptor type 11): Noonan syndrome 1 (OMIM:163950)
